Relations of Homo sapiens ASB5 in MSigDB transcription factor motif sets, through Pathway Commons

ASB5 has its expression controlled by FOXA1; JUN; MSX1; REPIN1; TBP; TCF3; TFAP4.